Organism: Macaca mulatta
Source: Gene Ontology annotations
Aspect: biological process
Evidence codes: IEA electronic annotation

Genes annotated directly (1):
- TBX2 (T-box transcription factor 2): involved in, IEA

GO term: mesenchymal cell proliferation involved in lung development
The multiplication or reproduction of cells, resulting in the expansion of a mesenchymal cell population that contributes to the progression of the lung over time. A mesenchymal cell is a cell that normally gives rise to other cells that are organized as three-dimensional masses, rather than sheets.
Identifier: GO:0060916
Parent terms: is a mesenchymal cell proliferation; part of lung development
